Organism: Mus musculus
Source: PANTHER Pathway, Enrichment Map gene sets
Note: members projected from human orthologs

Genes (10):
Aco2, Cs, Fh1, Mdh1, Ogdh, Pdha1, Pdha2, Pdk2, Sdhc, Suclg1

Pathway: TCA cycle
Identifier: P00051
